regulation of cell communication
Bos taurus, Gene Ontology annotations

Any process that modulates the frequency, rate or extent of cell communication. Cell communication is the process that mediates interactions between a cell and its surroundings. Encompasses interactions such as signaling or attachment between one cell and another cell, between a cell and an extracellular matrix, or between a cell and any other aspect of its environment.

Identifier: GO:0010646
Parent terms: is a regulation of cellular process
Regulates: regulates cell communication
Child terms with annotated genes: regulation of signal transduction (1768); positive regulation of cell communication (961); negative regulation of cell communication (786); regulation of cell communication by electrical coupling (1); regulation of hormone secretion (98); regulation of transmission of nerve impulse (9); regulation of Wnt protein secretion (2); regulation of AV node cell action potential (2); regulation of Purkinje myocyte action potential (1); regulation of SA node cell action potential (2); regulation of trans-synaptic signaling (255)
Aspect: biological process
Further genes annotated only to more specific terms: 2025
Evidence codes: IEA electronic annotation

Genes annotated directly: involved in, IEA (10):
- FMR1 (Fragile X messenger ribonucleoprotein 1)
- LIF (LIF interleukin 6 family cytokine)
- OSM (oncostatin M)
- HIP1 (huntingtin interacting protein 1)
- PRL (prolactin)
- NEDD4 (NEDD4 E3 ubiquitin protein ligase)
- NEURL1 (neuralized E3 ubiquitin protein ligase 1)
- ITSN1 (intersectin 1)
- PLK3 (polo like kinase 3)
- GSG1L (GSG1 like)
